OTUD1 (Homo sapiens): relations recorded in curated interaction databases

OTUD1 interacts with AHI1 (BioGRID) [PMID 35821088]; AIFM1 (BioGRID) [PMID 33898171, 35941131]; AURKA (BioGRID) [PMID 33669244]; BCL2L11 (BioGRID) [PMID 34826170]; C1QBP (BioGRID) [PMID 36357400]; CARD9 (BioGRID) [PMID 33789983]; CCAR2 (BioGRID) [PMID 35913115]; CDKN2A (BioGRID) [PMID 36357400]; CHCHD4 (BioGRID) [PMID 35941131]; CTNNB1 (BioGRID) [PMID 30323974]; CUL3 (BioGRID) [PMID 35941131]; CUL4A (BioGRID) [PMID 33898171]; DCAF10 (BioGRID) [PMID 33898171]; DDB1 (BioGRID) [PMID 33898171]; DIABLO (BioGRID) [PMID 33898171]; FLNA (IntAct/BioGRID) [PMID 19615732]; FLNB (IntAct/BioGRID) [PMID 19615732, 36357400]; FLNC (IntAct/BioGRID) [PMID 19615732, 35941131, 36357400]; IRF3 (BioGRID) [PMID 30100102, 32075857]; IRF4 (BioGRID) [PMID 30100102]; IRF7 (BioGRID) [PMID 30100102]; KEAP1 (BioGRID) [PMID 35941131, 36357400]; MCL1 (BioGRID) [PMID 31467488]; PABPC1 (BioGRID) [PMID 36357400]; PGAM4 (BioGRID) [PMID 35941131].
OTUD1 interacts with PGAM5 (BioGRID) [PMID 35941131]; PRDX4 (BioGRID) [PMID 36357400]; PRPF8 (BioGRID) [PMID 36357400]; RAD23A (IntAct/BioGRID) [PMID 19615732]; RAD23B (IntAct/BioGRID) [PMID 19615732, 35941131]; RIPK1 (BioGRID) [PMID 23827681, 34876703]; SMAD7 (BioGRID) [PMID 29235476, 35484112]; SMURF1 (BioGRID) [PMID 29734366]; SNAI1 (BioGRID) [PMID 31911859]; TMEM165 (BioGRID) [PMID 35941131]; TNF (BioGRID) [PMID 35941131]; TNRC6B (BioGRID) [PMID 36357400]; TOMM20 (BioGRID) [PMID 33898171]; TP53 (BioGRID) [PMID 28216291]; UBC (BioGRID) [PMID 23827681, 29576527]; USP11 (IntAct/BioGRID) [PMID 19615732]; XPO1 (BioGRID) [PMID 26673895]; YAP1 (BioGRID) [PMID 29891922].